Relations of Homo sapiens TMEM231 in curated interaction databases, through Pathway Commons

TMEM231 interacts with ADIPOR1 (IntAct/BioGRID) [PMID 28514442]; ASIC4 (IntAct/BioGRID) [PMID 28514442, 33961781]; ATP1A3 (BioGRID) [PMID 33961781]; ATP2C1 (BioGRID) [PMID 26186194]; B9D1 (IntAct/BioGRID) [PMID 26186194, 27173435, 28514442, 33961781]; B9D2 (IntAct/BioGRID) [PMID 26186194, 27173435, 28514442, 33961781]; BTNL8 (IntAct/BioGRID) [PMID 26186194, 28514442, 33961781]; CC2D2A (BioGRID) [PMID 33961781]; CFTR (IntAct) [PMID 36012204]; CHRNA3 (IntAct/BioGRID) [PMID 28514442, 33961781]; CHRNB2 (BioGRID) [PMID 33961781]; CRNN (BioGRID) [PMID 33961781]; CSNK1G2 (BioGRID) [PMID 26186194]; DAD1 (BioGRID) [PMID 33961781]; DDR1 (BioGRID) [PMID 33961781]; DNAJA3 (BioGRID) [PMID 33957083]; DNAJB11 (BioGRID) [PMID 33957083]; DNAJB14 (BioGRID) [PMID 33957083]; DNAJB2 (BioGRID) [PMID 33957083]; DNAJB3 (BioGRID) [PMID 33957083]; DNAJB4 (BioGRID) [PMID 33957083]; DNAJC11 (BioGRID) [PMID 33957083]; DNAJC19 (BioGRID) [PMID 33957083]; DNAJC3 (BioGRID) [PMID 33957083]; EPHA3 (IntAct/BioGRID) [PMID 26186194, 28514442].
TMEM231 interacts with EPHA7 (BioGRID) [PMID 26186194]; FAM131B (BioGRID) [PMID 26186194]; FBXO2 (BioGRID) [PMID 33961781]; FBXO6 (BioGRID) [PMID 22268729]; FGFR3 (IntAct/BioGRID) [PMID 26186194, 28514442, 33961781]; GPR37 (IntAct/BioGRID) [PMID 28298427]; HTR3C (IntAct/BioGRID) [PMID 26186194, 28514442, 33961781]; KRT31 (IntAct/BioGRID) [PMID 25416956]; KRT40 (IntAct/BioGRID) [PMID 25416956]; LAPTM4B (IntAct/BioGRID) [PMID 26186194, 28514442]; LRP10 (IntAct/BioGRID) [PMID 26186194, 28514442, 33961781]; LSR (BioGRID) [PMID 26186194]; MAGT1 (BioGRID) [PMID 33961781]; MFAP3 (IntAct/BioGRID) [PMID 26186194, 28514442, 33961781]; MKS1 (IntAct/BioGRID) [PMID 26186194, 27173435, 33961781]; NCEH1 (IntAct/BioGRID) [PMID 28514442, 33961781]; NDFIP1 (IntAct/BioGRID) [PMID 26186194, 28514442, 33961781]; NDFIP2 (BioGRID) [PMID 26186194, 33961781]; NHLRC3 (BioGRID) [PMID 26186194]; NOTCH2NLA (IntAct/BioGRID) [PMID 25416956]; OSMR (BioGRID) [PMID 33961781]; PI4K2A (IntAct/BioGRID) [PMID 26186194, 28514442, 33961781]; PLEKHB2 (IntAct/BioGRID) [PMID 26186194, 28514442, 33961781]; POSTN (IntAct/BioGRID) [PMID 27173435]; PREB (BioGRID) [PMID 33961781].
TMEM231 interacts with PRKACA (BioGRID) [PMID 33957083]; PTCHD3 (BioGRID) [PMID 33961781]; PTPRF (BioGRID) [PMID 33961781]; PTPRS (IntAct/BioGRID) [PMID 26186194, 28514442, 33961781]; RAB9A (BioGRID) [PMID 26186194, 33961781]; RNF130 (BioGRID) [PMID 26186194]; RNF149 (IntAct/BioGRID) [PMID 26186194, 28514442]; SEC63 (BioGRID) [PMID 33957083]; SPPL2B (BioGRID) [PMID 33961781]; SPPL3 (BioGRID) [PMID 33961781]; STARD3 (BioGRID) [PMID 33961781]; STARD3NL (BioGRID) [PMID 33961781]; SYNE4 (IntAct/BioGRID) [PMID 26186194, 28514442, 33961781]; TCTN1 (IntAct/BioGRID) [PMID 27173435, 28514442, 33961781]; TCTN2 (IntAct/BioGRID) [PMID 26186194, 27173435, 28514442, 33961781]; TGOLN2 (BioGRID) [PMID 35696571]; THEM6 (BioGRID) [PMID 33961781]; TMEM107 (IntAct/DIP) [PMID 26595381]; TMEM218 (BioGRID) [PMID 33961781]; TNFRSF10B (IntAct/BioGRID) [PMID 26186194, 28514442, 33961781]; UGCG (IntAct/BioGRID) [PMID 26186194, 28514442, 33961781]; UPK1A (IntAct/BioGRID) [PMID 28514442]; VAMP7 (BioGRID) [PMID 33961781]; WFS1 (BioGRID) [PMID 33961781].
TMEM231 is in a complex with AHI1 (IntAct) [PMID 14681455, 22179047, 28401750, 32726168]; B9D1 (IntAct) [PMID 14681455, 22179047, 28401750, 32726168]; B9D2 (IntAct) [PMID 14681455, 22179047, 28401750, 32726168]; CC2D2A (IntAct) [PMID 14681455, 22179047, 28401750, 32726168]; MKS1 (IntAct) [PMID 14681455, 22179047, 28401750, 32726168]; TCTN1 (IntAct) [PMID 14681455, 22179047, 28401750, 32726168]; TCTN2 (IntAct) [PMID 14681455, 22179047, 28401750, 32726168]; TCTN3 (IntAct) [PMID 14681455, 22179047, 28401750, 32726168]; TMEM107 (IntAct) [PMID 14681455, 22179047, 28401750, 32726168]; TMEM17 (IntAct) [PMID 14681455, 22179047, 28401750, 32726168]; TMEM216 (IntAct) [PMID 14681455, 22179047, 28401750, 32726168]; TMEM237 (IntAct) [PMID 14681455, 22179047, 28401750, 32726168]; TMEM67 (IntAct) [PMID 14681455, 22179047, 28401750, 32726168].